prazosin
Homo sapiens, DrugCentral

Targets (22):
- ADORA3 (adenosine A3 receptor): pIC50 9.07; gpcr
- ADRA1A (adrenoceptor alpha 1A): inverse agonist; mechanism of action; pKi 10.4; gpcr
- ADRA1B (adrenoceptor alpha 1B): inverse agonist; mechanism of action; pKi 9.68; gpcr
- ADRA1D (adrenoceptor alpha 1D): inverse agonist; mechanism of action; pKi 9.7; gpcr
- ADRA2A (adrenoceptor alpha 2A): pKi 6.68; gpcr
- ADRA2B (adrenoceptor alpha 2B): pKi 7.89; gpcr
- ADRA2C (adrenoceptor alpha 2C): pKi 7.62; gpcr
- DRD4 (dopamine receptor D4): pKi 5.08; gpcr
- HTR1D (5-hydroxytryptamine receptor 1D): pKi 9.48; gpcr
- HTR2A (5-hydroxytryptamine receptor 2A): pKi 7.73; gpcr
- HTR2B (5-hydroxytryptamine receptor 2B): pKi 5.582; gpcr
- KCNH2 (potassium voltage-gated channel subfamily H member 2): pIC50 5.8; ion channel
- MMP1 (matrix metallopeptidase 1): pIC50 5.394; enzyme
- MMP9 (matrix metallopeptidase 9): pIC50 5.157; enzyme
- NQO2 (N-ribosyldihydronicotinamide:quinone dehydrogenase 2): pIC50 8.11; enzyme
- SCN1A (sodium voltage-gated channel alpha subunit 1): pIC50 5; ion channel
- SCN2A (sodium voltage-gated channel alpha subunit 2): pIC50 5; ion channel
- SCN3A (sodium voltage-gated channel alpha subunit 3): pIC50 5; ion channel
- SLC22A1 (solute carrier family 22 member 1): pIC50 5; transporter
- SLC22A2 (solute carrier family 22 member 2): pIC50 4.87; transporter
- SLC47A1 (solute carrier family 47 member 1): pIC50 5.8; transporter
- SLC47A2 (solute carrier family 47 member 2): pIC50 4.42; transporter
